Organism: Mus musculus
Source: miEAA, miRWalk GO mature

microRNAs (18):
mmu-miR-24-3p, mmu-miR-34b-5p, mmu-miR-148b-3p, mmu-let-7b-5p, mmu-miR-9-5p, mmu-miR-190a-5p, mmu-miR-181a-5p, mmu-miR-152-3p, mmu-miR-758-3p, mmu-miR-19b-3p, mmu-miR-301b-3p, mmu-miR-7b-5p, mmu-miR-15a-5p, mmu-miR-136-5p, mmu-miR-541-5p, mmu-miR-30e-5p, mmu-miR-148a-3p, mmu-miR-340-5p

microRNA set: GO0035254 glutamate receptor binding
